GO term: attachment of spindle microtubules to kinetochore
Species: Xenopus laevis
Database: Gene Ontology annotations
Description: The process in which spindle microtubules become physically associated with the proteins making up the kinetochore complex.
Identifier: GO:0008608
Synonyms: attachment of spindle microtubules to chromosome; kinetochore-microtubule attachment; microtubule anchoring at kinetochore; spindle chromosome attachment; spindle kinetochore attachment
Parent terms: is a cell cycle process; part of metaphase chromosome alignment
Child terms with annotated genes: attachment of mitotic spindle microtubules to kinetochore (7)
Aspect: biological process
Evidence codes: IEA electronic annotation; IMP mutant phenotype; ISS sequence or structural similarity

Genes annotated directly (4):
- znf207.S (zinc finger protein 207 S homeolog): acts upstream of or within, ISS
- cenpe.L (centromere protein E L homeolog): acts upstream of or within, IEA
- cep57l1.L (centrosomal protein 57kDa-like 1 L homeolog): acts upstream of or within, IMP PMID:17803911
- eml4.S (echinoderm microtubule associated protein like 4 S homeolog): acts upstream of or within, ISS

Further genes annotated to more specific terms (7):
champ1.S, kif2c.S, ndc80.L, ndc80.S, seh1l.L, seh1l.S, ska3.L
